Compound: WAY-296889
Species: Homo sapiens
Database: Probes & Drugs

Targets (10):
- RORC (RAR related orphan receptor C): biochemical pActivity 4.9
- KMT2A (lysine methyltransferase 2A): biochemical pActivity 4.95
- RAB9A (RAB9A, member RAS oncogene family): biochemical pActivity 5.7
- FFP: biochemical pActivity 4.65
- CYP1A2 (cytochrome P450 family 1 subfamily A member 2): biochemical pActivity 7.14
- MEN1 (menin 1): biochemical pActivity 4.95
- SMN1 (survival of motor neuron 1, telomeric): biochemical pActivity 5.0
- NPC1 (NPC intracellular cholesterol transporter 1): biochemical pActivity 5.6
- ALDH1A1 (aldehyde dehydrogenase 1 family member A1): biochemical pActivity 4.4
- MAPT (microtubule associated protein tau): biochemical pActivity 4.78
